# growth cone filopodium (GO:1990812)

Organism: Mus musculus
Source: miEAA, GO Annotations indirect mature

microRNAs (9):
mmu-miR-541-5p mmu-miR-20a-5p mmu-miR-16-5p mmu-miR-106a-5p mmu-miR-17-5p mmu-miR-135a-5p mmu-miR-124-3p mmu-miR-200b-3p mmu-miR-15a-5p
